Curated gene-disease associations, DisGeNET
Organism: Homo sapiens

MYASTHENIC SYNDROME, CONGENITAL, 8: AGRN
MYASTHENIC SYNDROME, CONGENITAL, 9, ASSOCIATED WITH ACETYLCHOLINE RECEPTOR DEFICIENCY: MUSK
MYASTHENIC SYNDROME, CONGENITAL, ASSOCIATED WITH ACETYLCHOLINE RECEPTOR DEFICIENCY: CHRNE, RAPSN, GFPT1
MYD88 Deficiency: MYD88
MYELOKATHEXIS, ISOLATED: CXCR4
MYELOPROLIFERATIVE DISORDER, CHRONIC, WITH EOSINOPHILIA: PDGFRB
MYELOPROLIFERATIVE SYNDROME, TRANSIENT: GATA1
MYELOPROLIFERATIVE/LYMPHOPROLIFERATIVE NEOPLASMS, FAMILIAL (MULTIPLE TYPES), SUSCEPTIBILITY TO: DDX41
MYOCLONIC-ATONIC EPILEPSY: SLC6A1
MYOCLONUS, FAMILIAL CORTICAL: NOL3
MYOCLONUS, INTRACTABLE, NEONATAL: KIF5A
MYOFIBROMATOSIS, INFANTILE, 1: PDGFRB
MYOFIBROMATOSIS, INFANTILE, 2: NOTCH3
MYOPATHY DUE TO MYOADENYLATE DEAMINASE DEFICIENCY: AMPD1
MYOPATHY WITH EXERCISE INTOLERANCE, SWEDISH TYPE: ISCU
MYOPATHY WITH EXTRAPYRAMIDAL SIGNS: MICU1
MYOPATHY, AREFLEXIA, RESPIRATORY DISTRESS, AND DYSPHAGIA, EARLY-ONSET: MEGF10
MYOPATHY, AREFLEXIA, RESPIRATORY DISTRESS, AND DYSPHAGIA, EARLY-ONSET, MILD VARIANT: MEGF10
MYOPATHY, AUTOSOMAL RECESSIVE, WITH RIGID SPINE AND DISTAL JOINT CONTRACTURES: TOR1AIP1
MYOPATHY, CENTRONUCLEAR, 3: MYF6
MYOPATHY, CENTRONUCLEAR, 4: CCDC78
MYOPATHY, CENTRONUCLEAR, 5: SPEG
MYOPATHY, CENTRONUCLEAR, 6, WITH FIBER-TYPE DISPROPORTION: MAP3K20
MYOPATHY, DISTAL 2: MATR3
MYOPATHY, DISTAL, 4: FLNC
MYOPATHY, DISTAL, 5: ADSS1
MYOPATHY, DISTAL, TATEYAMA TYPE: CAV3
MYOPATHY, DISTAL, WITH ANTERIOR TIBIAL ONSET: DYSF
MYOPATHY, ISOLATED MITOCHONDRIAL, AUTOSOMAL DOMINANT: CHCHD10
MYOPATHY, LACTIC ACIDOSIS, AND SIDEROBLASTIC ANEMIA 1: PUS1
MYOPATHY, LACTIC ACIDOSIS, AND SIDEROBLASTIC ANEMIA 2: YARS2
MYOPATHY, LACTIC ACIDOSIS, AND SIDEROBLASTIC ANEMIA 3: ATP6
MYOPATHY, MITOCHONDRIAL, AND ATAXIA: MSTO1
MYOPATHY, MYOFIBRILLAR, 3: MYOT
MYOPATHY, MYOFIBRILLAR, 4: LDB3
MYOPATHY, MYOFIBRILLAR, 7: KY
MYOPATHY, MYOFIBRILLAR, 8: PYROXD1
MYOPATHY, MYOFIBRILLAR, DESMIN-RELATED: DES
MYOPATHY, MYOFIBRILLAR, FATAL INFANTILE HYPERTONIC, ALPHA-B CRYSTALLIN-RELATED: CRYAB
MYOPATHY, MYOSIN STORAGE (disorder): MYH7
